# NONO (non-POU domain containing octamer binding) (part 2 of 4)

Organism: Homo sapiens
Source: TFLink, small- and large-scale evidence

Targets, continued:
SLC6A14, LRRC14B, NPM2, PLCXD1, TRAM2, GSTO1, NAA80, PPM1L, SNTB1, SMAD6, SAP30, MTMR1, NIPBL, PCDHGA12, SEPTIN5, HNRNPLL, DCUN1D2, CTBP2, CNOT6, TTYH3, RBBP8NL, PLEKHA3, DESI1, STK40, STUB1,
ASB1, TNS2, ATG4C, FBRSL1, MTX3, DNM2, AJUBA, TUBB2A, METTL17, C7orf25, KLHL17, CRIPAK, AAMP, GOLGA1, KHSRP, CYTH3, XPO5, GSTZ1, SEC61G, GAB2, PDIA3, YJU2, MRPL22, HSPB1, UHMK1,
NKX2-5, COPS7A, PCBP1, NLRC5, TUFM, LSM1, PSEN2, TYW1B, PSMA1, ZNF101, HDDC2, TRIOBP, RIOX2, PPP6R2, SMARCA5, ST6GALNAC4, TBC1D14, AHCY, RPL39, DUSP12, EFNA1, SOCS4, STIM1, LHX6, SH2D4B,
LRRIQ3, RPL7, SDR39U1, H2BC13, RAB3GAP1, RPS21, NOP58, REXO2, CCDC66, MRPS30, RCC1, PQBP1, PSMB7, GFI1B, ZMYND19, SERPINF1, C1RL, METRN, ARL8B, SAMTOR, TOB2, HP1BP3, ZNF117, SEC61A2, CDK5RAP2,
LPAR6, PMS1, TMEM231, TOMM40L, IL5, ISM1, CSGALNACT1, SDHAF4, MRPL48, LAMTOR1, TMEM35B, CLMN, ZNF280B, POLR3A, NEK1, LRCH4, TLE6, GPAT3, CCT2, IRF3, CDC42SE2, TRIO, ZNF134, SP6, CDC26,
ZFTRAF1, WSCD2, TXNRD3, DEF6, INTS11, POM121, UFSP1, ERBB2, PDP2, TIMMDC1, RNPC3, NADK, FASTKD1, RBM48, H3-3A, KHNYN, PIP5K1B, HES4, CARS1, RNF227, PIR, IZUMO4, TTLL7, ABCB9, MMUT,
YRDC, NEK2, SHFL, PRKAA1, BOK, ZSCAN25, DST, PWWP2B, TPPP, ADNP2, TST, CLTB, ZBED8L, AUNIP, WAS, ZMYM5, SLC71A1, CRAT, USP34, ARPC4, SOAT2, RALGPS2, RHOBTB2, ZHX1-C8orf76, ZC3H10,
AAR2, NFKB2, ROCK1, MAP4K2, SOX7, RAD17, BECN1, CTNNBL1, SRBD1, TTBK1, SBNO2, LASP1, MORN5, CNGA1, ANKRD12, SIX5, ANKS3, C3, STAG3, ZNF343, FAM222B, VDAC3, ARHGAP32, TMEM38B, FAM3A,
BANP, KRTCAP2, LIPT2, SLC37A3, MLLT10, ASIC4, USF2, ZNF146, HIC1, ZFYVE21, TECPR2, ROBO1, MLXIPL, RPP14, ISOC2, EML3, POLR1D, HDGF, NSUN3, PLA2G4C, SRA1, ZNF621, MTLN, KLF11, GNMT,
PTPN23, UBE2Z, ZNF584, NOS3, EIF3M, MLXIP, SIX1, GFOD1, ADAP1, LIN7C, ZNF703, ACTMAP, MBTPS2, SWI5, SPAG4, ADAM9, GLUD2, IQCH, CAT, RNF139, MRS2, SERGEF, TRPM6, BLOC1S3, ARFRP1,
CMSS1, FGFR4, ERVK3-1, TMEM170B, C6orf136, FIRRM, HEBP1, ORAI3, ETV1, GABBR1, ATP6V1H, ZNF644, UBA1, ALDH6A1, CLK2, ERMARD, SPSB2, UNC45A, RABGGTB, COP1, C12orf60, CCDC136, C20orf204, EXOSC3, STK17B,
JADE2, IFIT5, PPIL4, SEPTIN6, BOP1, CKAP5, ZNF865, FER, PARP10, ZCCHC9, STPG2, ZNF133, TRIP11, ECHDC2, RFX3, SH3BP2, ADH6, ANKAR, ANKRD17, MRPL57, TEX15, SPOPL, CHLSN, MEX3B, COX7A2,
PGGT1B, HPX, CNOT10, SNURF, YWHAQ, LAMTOR5, SPRED2, PLSCR2, KLHL2, C1D, EPM2A, SLX4IP, MCM10, RICTOR, LMAN1, ZNF764, CLN6, NAV2, SELENOK, NAPRT, SPCS3, DHDDS, BCL9, GAPVD1, MYOM3,
SRARP, DOK4, TSC2, IRS2, AP2A1, ESR2, RAB40B, TP53BP2, PRKAG2, CISD1, SUMO2, ZNF267, CCNJ, IGFBP6, PDE12, HMGXB4, THUMPD3, PINK1, S100P, KLHL21, GYG2, ARHGEF9, FAM204A, NPLOC4, UBL5,
RPL17-C18orf32, GLB1, CMTM3, LIAS, ADD3, CCDC69, FAM114A2, R3HDM2, EP400P1, SMYD3, SPIN2B, TAF1D, PTGES3, LANCL1, PURA, SYNJ1, CLASP1, ARRB1, DAPK3, ACAP3, PLK4, PPFIA4, MTX2, CEACAM1, BCAT2,
CITED4, MCM5, MKKS, PICALM, HNRNPM, BAZ1A, FKBP9, SMAD7, SCYL3, CD72, NME2, CALM2, CHST15, MYO7A, JAM3, AKAP3, ZNF7, CHAMP1, NDFIP2, MAPK12, CD24, CRNKL1, LITAF, HK2, RAD21L1,
XTBD1, FKBPL, ANKRD23, BBS1, PDE4DIP, PRELID1, DBP, CKMT2, POP5, RBX1, SMTNL2, EED, TAB3, SMU1, MPND, TMEM260, TTLL9, ZGPAT, MAP3K8, DLAT, CHPF2, PCSK1N, COX6B1, LOC102724159, TRIM23,
XPA, C6orf62, SNAPC5, LARS2, FLNB, MPHOSPH10, SULT2A1, LARGE2, TRIM33, HNF4G, DTNBP1, MMP17, SIRAL1, VARS2, CLN3, POP7, SOX9, SHLD2, RPS27, ABRAXAS1, BTBD9, ENTR1, CEP192, KLC1, CSTB,
LTAP1, COMMD7, CWC22, POP1, TPD52, GET3, TIMM8A, TACC1, WARS1, ZNF205, CCDC122, CCDC91, ZYG11A, TFF3, FBXO10, GPRIN1, SLC25A36, RBP4, TNRC6A, CYP4F11, NME3, ZBTB39, TRIM46, ETFDH, SMARCC2,
SRSF3, UBE2Q2, ZBTB8A, N4BP3, SLC25A46, PRKRA, SESN2, ECI2, RAB22A, CHMP1B, FNIP1, ARL4C, GMPPB, PYGO2, EREG, JMJD4, CXCL3, LRRC75B, ZSCAN9, SIL1, PATL1, MAP3K15, TIRAP, CCDC47, METTL2B,
IKZF5, ZSCAN20, STEAP1B, ATXN2L, MTX1, TBC1D10A, CA11, COPS9, SFTA2, UBE2D2, PET117, CARMIL2, DDX47, SUGCT, PRDX1, IL17RD, PGM3, ARL5B, H2AC25, SMIM10L2A, EPB41L5, WTIP, TMTC4, PSME3, GAREM1,
AATF, SNX8, HAAO, PPP1R13B, CCDC80, CYB561A3, NANS, KRIT1, UBR4, EIF4G2, CTSA, TRAPPC9, FLYWCH1, ZNF572, NUBPL, FZD9, CCDC8, CDNF, VPS37D, RFESD, SALL2, ZNF706, KLHL20, CYP4F3, PRKAR1B,
SRGAP1, CLDN1, ZNF335, ILRUN, ADHFE1, RELA, BCCIP, USP31, HOMER1, DCXR, INTS7, KIF1C, DIABLO, TBCA, MED14, CACUL1, IFFO2, IRF2BPL, CDC25A, ING3, FBXL4, CLCN2, TSFM, SLC41A2, ZNF70,
CLIC4, SYK, NUP88, C12orf57, ADIPOR1, ZNF74, C19orf73, PTCD2, TBC1D24, CCDC150, CLCN5, ST3GAL4, IAH1, LAMP1, TFAP4, ZNF354B, KAT8, CTNND1, RBSN, TNNI3K, HARBI1, TTYH1, BRCC3, PPIC, PKD1L2,
MEA1, DUSP10, UBIAD1, FAM168A, SMS, SSR3, ABT1, SACS, ERMP1, SLC15A4, SART3, EPB42, TRIM52, WDR33, PCSK6, PRMT2, UPK2, FAR1, FAS, WDR25, METAP1D, PLSCR1, FNDC4, CENPQ, PEAK1,
NUDT6, SERPINA1, KIF17, ADRA2C, KAT2A, CORO1A, DCAF8, ZNF138, CC2D1B, LUC7L, ABHD11, DYRK2, RSBN1L, NDUFB6, WDR59, DOCK5, SLC27A1, SPSB1, SNX6, TENT5A, YIF1B, SLC27A5, TGFBR1, ZNF20, ZDHHC23,
UCK1, ERI2, UQCRB, ARMH4, ALKBH5, LMLN, ZNF461, ELL, POLH, ABCF1, RAB27A, SSB, DLX6, H2BC5, MRPS12, PRSS16, CCT7, PPP3CA, ZNF599, MRPL16, ZKSCAN2, TMEM14B, MCM3AP, ZNF701, EPHX1,
IFFO1, PPP1R2, POLR2M, YME1L1, GPN3, ZNF419, CHD4, TEX14, ZNF555, TSPAN12, CSE1L, ZNF414, WDR5B, FUT8, STAT5A, SPATA17, STRIP2, NARS1, FAHD2B, PRH1, SLC31A1, BCAP31, PRKCG, PDGFRB, ACO2,
LRRC37A3, TAOK3, MMP24OS, TRIM11, FXN, MSH5, RSL1D1, BTG2, NUBP2, MFSD8, ZW10, AVL9, CYP20A1, ZDHHC11, INTS1, SIRAL2, EZR, NUDT22, EPN1, AMDHD2, SMAP1, HES2, ESCO2, SLC38A12, ATP11A,
WASF2, ZBTB46, TSSC4, CBX3, PLEKHH2, PRR13, RPS15, GATA6, FHIT, ATP13A1, RPL13, GSTCD, AMBP, DCLRE1B, IL1R1, ZNF17, TSPAN14, TMEM238, IRAK1, ZNF808, GAR1, KCTD6, BRD3OS, CPSF2, TAX1BP1,
PPP4R2, PLPBP, ATXN7, TSSK6, AKAP9, RNF128, WDR54, RGS2, FKTN, SRSF4, MANBAL, QSOX1, RER1, GUF1, APOA5, NID1, ARHGEF16, SUPT4H1, CARHSP1, PALM2AKAP2, RAD1, CNBP, ASCC3, C8orf44, RBM38,
MBLAC2, CRIP1, COA7, HEY1, MRPS6, HS1BP3, ARMC9, SLC46A1, PDCD2L, SAP18, PSMA6, ATP13A4, POLR3G, RCL1, ABHD10, CBR4, ORC6, VPS13D, HACL1, INHBE, FOCAD, QSER1, EML5, RPE, LMTK1,
CPEB2, MAD1L1, PPFIA1, WDR47, AKTIP, GATD3, RPS20, SEC24A, CISH, TOR1AIP2, PDRG1, PRR14L, KIF22, ETHE1, KPNB1, CENPA, FOLR3, ZNF711, ZMAT2, RBM5, NUDT16L1, TMEM9B, NDUFS3, TAF1, BANF1,
ELK4, PIGV, TMEM167B, NUDCD2, PRRC2B, ACVR2A, DDX18, ISLR2, KPNA2, XIAP, CHML, NCEH1, INTU, NUP58, PTTG1, TTC27, CTSH, OSBP2, ATAD1, ATP6V1G2-DDX39B, FLNA, TGIF1, CXCL16, ENTPD8, RAB5IF,
SCPEP1, GSTP1, LRRC56, ARL2, SERPINH1, LRRC46, LAGE3, ASF1A, ERBB3, SMARCA1, ZNF275, CNTNAP2, CCDC82, FLOT1, CCZ1, NELFB, UBALD2, MANEAL, ACAD8, WDR87, FKBP2, RNASEK-C17orf49, RORC, TSTD3P, EGLN2,
RHOBTB1, KTI12, SPIN4, PACC1, PKN3, EIF3K, KMT5B, CMBL, TERF1, MRPS33, CKS1B, ZAR1L, MTRFR, NLRP14, LYRM7, SERBP1, APOBEC3D, NKPD1, CENPW, WBP11, CHMP6, SLC22A3, NT5C3A, BRMS1L, MRPL12,
FMNL1, IQCC, AKR1C1, TMEM150B, EXOC1, BCL7A, EFCAB11, PCBP3, ZNF607, RDX, TEX30, UGT2B10, MIIP, PLS1, GPBP1L1, NGFR, ATP1B3, ELOVL7, MYL12A, CFAP298-TCP10L, BBS2, SCMH1, GANAB, RPS5, HINT1,
LATS1, SLC36A1, ATRX, NCKAP1L, MTMR2, AMBRA1, TNFRSF1B, PTER, ZNF512B, ARMC2, STAT2, EIF5A2, SHARPIN, ETFBKMT, NOCT, ZNF641, DYNLRB1, GLTPD2, NGRN, SNRPC, TCF7, MTFR1L, SPIRE1, FZD2, ZDHHC3,
YES1, EBNA1BP2, LIN54, NFKBIE, VWA7, SERTAD2, PPM1F, NFYB, PTPMT1, SP140L, ITFG1, SNX24, EXD3, KRABD3, PEAR1, MLF2, GNPDA1, CEP135, F8, KANSL3, ZNF230, CYB5A, COL27A1, MYCBP, PIGQ,
FAM228B, ABCF3, TAF10, NTRK1, POMGNT1, PGAP3, SRPRB, SFN, SAT1, OPA1, MKI67, FAM86B2, GNPTG, CEBPG, TARDBP, WDHD1, LYRM1, PPID, CAMSAP3, PRIM2, SLC41A1, FOXN3, AK3, DCUN1D5, SIRT4,
OSBPL8, KLHDC8B, NEDD8, PRKAR1A, LRRC42, HMGB2, MAST2, SUFU, FUOM, PBRM1, TGDS, RELB, PLXNB2, SRRD, ZNF483, PPP3CC, NAT9, ELAVL1, CRTC2, IL10RB, DHX36, REEP5, WWC3, DLX1, HDGFL2,
DRC8, UBTD1, RPF2, CD68, HSPE1, CNTLN, SLC9A2, ARF1, IGLV4-69, EBF4, FADS2, TRIM26, PM20D2, CCDC106, PHIP, NACA, CCDC102B, CCDC163, NBN, MYBBP1A, FIZ1, TNNC1, PROZ, ETFB, DPM2,
BLM, LTBR, ECHDC3, TMEM184B, TMEM45A, TFG, LCORL, NUFIP1, TRIP4, CYLD, CDHR2, ANGEL1, ATP5F1D, HIP1R, APMAP, TLE3, PNPLA4, PDE3B, C16orf95, ALYREF, SEMA4G, FAM227A, BSG, ZNF879, PLCXD2,
ZNF280A, NR1H3, TDP1, TRMT112, ATP8B2, SGSM3, MPLKIP, HSPH1, STC2, ZFP41, CEP72, HINT3, PSRC1, TAFAZZIN, CHST3, AGRN, ARL6IP6, PPP1R37, RPL32, OXCT1, TMEM141, CELSR3, EEF2KMT, SLC20A1, MRPL21,
EP400, PPM1J, PDK2, UBE2G2, PRDX2, CASTOR2, CBY1, TENT2, RRP12, DAZAP1, EMC2, UBE2Q1, SELENOI, DCUN1D4, GIT1, RASSF7, KIF3B, PSIP1, SACK1G, WASHC2A, DUSP23, APPBP2, PLS3, SMIM10L2B, PARVB,
CDK9, RANBP9, EMSY, NIF3L1, TMEM184A, GALNT11, BFSP1, SLBP, NKAPD1, ZBED11, KLHL26, KDM2B, ELF1, ZNF19, DBNDD1, TMEM102, BAX, DDX51, DDX28, NSUN6, HACD3, STK17A, DCBLD1, RBBP4, SUV39H1,
STX12, TTC8, YIPF2, GTF3A, SETD9, UTP14A, CDADC1, TET1, XPNPEP3, DPYSL2, L3MBTL2, DPH2, INHA, TSACC, WDR13, CHD1L, ADPRH, ATG13, ZC3H12A, RAB5C, NBPF12, GTF2A2, SLC35E1, ACAD10, WARS2,
PML, MOGAT3, SLC25A22, DCUN1D1, FPGT, FZD5, NDUFA2, DNAJC5, SLC9B1, EIF6, DEAF1, TAF1C, GDPD1, RIT1, SNTB2, DENND5A, ZNF783, ABCC2, MYLIP, HOXC6, HOMER2, TMEM143, MCRS1, STMP1, RNPS1,
PYURF, SPTY2D1, CREBBP, H2AJ, NCKIPSD, FKBP15, HS2ST1, MAOB, GDPD5, USP25, RNF40, MIER2, NCOA4, FUCA1, ZXDC, SPEF1, HECTD4, C1QTNF3, SNX5, CIAO2A, WDR83OS, PLCG1, NUP155, DNAJA1, CNBD2,
CCT8, BORCS5, SLC25A24, WTAP, LYSMD1, APOM, MRPL53, SRP9, ZNF253, RASGRF1, ABTB1, LMF2, PRR4, ZNF391, CLDN19, C14orf119, ITK, SLC2A11, CABIN1, MOSPD1, VASP, TULP4, PLCB2, SDHC, BCL2L12,
PDCD7, GRTP1, UBE2A, LIAT1, FBXO48, SRXN1, TEF, TBX6, ZNF432, CPEB4, FKBP7, FGL1, TTC39A, TULP3, L3HYPDH, ACSS2, BEX2, MARCKS, ZNF285, PGRMC2, BMS1, NAPG, PRMT3, PPIB, PLOD1,
STARD4, ECE2, NDUFA10, CRISPLD2, HARS1, SLC71A3P, SNRPA1, MORC2, PSTPIP1, RGPD8, B3GALT6, PER1, EFNB1, REXO5, EIF3J, HIBCH, ANKRD26, HSPA1L, EXOSC6, SEMA4B, ZBTB25, SNAPC1, H1-10, SCAMP4, TRIM14,
ADCY9, PLEKHG2, INF2, CHTF8, KMT2C, STXBP6, E4F1, LRRD1, H2AC11, SNX2, SUPV3L1, LCAT, TSPAN33, FAM193B, GAMT, LBH, CIAO1, H6PD, SLC25A1, KIAA1586, ADGRA3, NAA60, AKAP11, RASL11A, BLTP3A,
CCDC146, CDHR3, NETO2, PSMD4, BAP18, ETF1, RINL, UNC13B, LSM12, POU3F2, B4GALT7, RFX7, G6PC3, GOLGA5, E2F1, ZNF45, SMAD2, ARF6, ZNF14, COMMD5, FOXA2, ZNF181, ZNF91, CPQ, COPS4,
CES3, ANKRD54, NDUFB2, MANEA, PRDM11, RPL22L1, SWSAP1, ULBP2, ATF6, ANKS4B, UBN1, BRWD1, ELP2, HAUS3, TAB1, RAB12, HACE1, ST7, SCOC, NUDT4B, PCCB, TTC16, SAAL1, ZDHHC16, CEP68,
FZD4, KLHDC7A, CIMIP6, MEST, SVIL, GAK, BLTP1, BPGM, DOC2A, TNRC18, SKIDA1, CREB3L4, ACBD7, ADRA1D, C3orf86P, CAPN10, ATP6AP1, DPH6, FAM131C, MYBL1, ADAM17, KDM2A, TIMM50, PIGM, JARID2,
P3H3, ZC3H7B, TEFM, CACFD1, PLEKHA6, COPS5, SERAC1, UTP15, PEPD, CDK19, ITPRIPL1, STK38, TNFAIP3, DCAF7, METTL27, FAM89A, VSIG10, APP, PLK2, UCK2, NPRL2, PRMT9, HECA, SAV1, SCRN2,
ZNF3, NAGA, FAU, ZNF385A, SECISBP2, MIMS1, NENF, ZFAND2A, LRR1, CTBP1, HEPH, SLC30A5, TUBG1, CDKL1, PITX1, STRN4, FTCDNL1, TEC, ALG8, COX14, HPS4, C1orf50, DDX55, SRSF9, FBXW9,
MRPL34, ZNF446, PGM2L1, MLH3, RSL24D1, MAIP1, IFI30, TBC1D16, PLEKHO2, TBC1D17, AHCTF1, SEPTIN7, KXD1, FBXO42, MRPS27, C22orf23, RAB28, TATDN1, NIPAL1, GADD45G, RNF4, UPP1, CYP2R1, EZH1, ASB15,
ERCC5, PHLDB3, TBC1D25, NDUFV3, MYL9, DBT, SLC25A3, FAM110A, UQCR11, LMAN2L, NOLC1, RAD50, DRG1, LSR, TMEM216, ERBIN, GBF1, SLC30A4, PIAS2, MADCAM1, TJAP1, TMEM91, KLHDC1, PPP1R26, MARS2,
OPTN, SCAMP5, MRPL45, ARHGAP1, IPO11, SLCO4A1, SOCS3, MYCBP2, HTR7, CDK13, BCL2, FKBP5, CSAD, SLC16A10, GOLT1B, HADHB, EDEM1, DAB2, TFAP2E, HILPDA, AP5B1, EIF3G, TASOR2, ACOT8, CEMIP2,
RAP1GAP2, TOR4A, RAB3IP, SSBP1, FNTA, PUM3, ZCCHC4, NRSN2, KIAA1143, NECAP1, CYP2U1, PSMB5, RAP1GDS1, TJP3, WNK2, OSTM1, ZNF511-PRAP1, PLP2, TSPAN1, EPS8L2, ALDH18A1, SNX25, DENND10, DPH3, MED16,
IKZF1, OXSR1, ARPIN-AP3S2, CFAP184, RBCK1, RNF138, PLBD2, ZIM2, NLGN2, OSGEP, NUF2, YOD1, NCBP2AS2, TMEM114, NFE2L2, SLC25A5, NUTM1, SLC25A43, FBXL17, STX8, RALBP1, DDX31, PBLD, VAPA, BAZ2B,
RPS27A, GPX3, ACY1, CALM1, GYS1, ZHX3, CHD1, ZNF467, NUDT14, NCAPG2, C4orf33, ILF2, INTS5, LRP6, SPHK2, ING4, CAMKK1, AP2B1, ZNF853, HYLS1, FAAP24, PNKD, ENOX2, ZC3HAV1L, HFE,
CCDC154, HSPA13, MTHFD2L, TNFSF9, GPC2, PRXL2B, NACC1, NUDT17, SMPD1, ZNF276, TWSG1, HYCC2, GPANK1, GRIPAP1, ZNF565, GDF9, COA5, IFT88, GRB10, OSCAR, TYW3, ZNF529, PTPRH, PAH, DERL1,
SLC12A4, TAF7, ANXA4, PGAP6, MTFR1, FANK1, SPATA2, SH3GL3, CHST11, ADAMTSL5, STIM2, NPHP1, DSC2, ANAPC10, MED20, PLEKHA5, MICALL1, IDS, LETM1, IPMK, TTPAL, PRTG, GEMIN6, ABCD4, ARL6IP1,
NTAN1, SP1, MBD4, SELENBP1, NABP2, TPM3, PRRG2, ZNF383, ZNF316, SASS6, NMT1, CXADR, SLC22A11, CDC50A, NEIL3, NRARP, LRRC71, MRPL43, TAF4B, ZSCAN30, NBPF9, TLE1, SLC49A4, MSH6, FREM1,
FAT1, ZNF195, SUMF1, TMCO4, MTRR, RNGTT, ASL, SLC35E4, ZNF350, GMIP, CDC25C, USP8, PIMREG, RNF122, DDX59, FANCL, BZW1, CCNE1, ULK3, BUD13, CLCN6, DNAJC28, PIK3R4, C8orf33, TSLIG1,
PCGF2, EEF1E1, CBFA2T2, ATXN10, MST1, MEGF8, SLC35F2, ZFYVE19, SSR2, PKN1, ELAC2, TJP2, TLE5, PGRMC1, MAP2K2, RHOBTB3, NMD3, PELI1, PPFIA3, SERF2, ZBTB12, ZNF48, DNTTIP2, DHRS11, SPEF2,
SLC35B4, POLR1G, FAAP100, IMPA1, PLPP5, SCO2, DDX39B, PLA2G12A, MRPL55, LAP3, TLCD5, PXK, RSRC2, STAR, CCND2, GYG1, TTC23, TAF2, PAWR, DDB1, ARV1, SLC25A51, OLA1, GOT2, CACNB1,
SMG7, UMPS, PLXNB3, USP7, CTF1, PLSCR3, B4GALT3, MECOM, HADH, PIGH, CPNE3, CIT, WDR20, ANKRD39, PLEKHA7, RAP2B, RELL1, PTPN18, SLC39A6, TSN, TM9SF4, FXR1, NOXO1, NFATC3, SELENOO,
ST20, MGAT2, ZNF594, ICAM3, CCSER2, MED21, NT5C3B, LAS1L, FYN, MLNR, TGFBI, CHKA, ITGAE, PYROXD1, UTP11, DDAH1, C22orf39, TICAM2, IWS1, AP1G2, PIAS4, RBL1, ANXA5, ACY3, RUNDC3B,
SMPD2, ZFY, CCN1, CRLS1, XPNPEP2, MEPCE, BCAS3, LRRC49, TMEM120A, ZNF251, KNL1, RPL37A, ARL4A, ESAM, NICOL1, LYRM9, RPUSD4, CHD9, POP4, DHCR24, CFAP58, ASAH1, COQ10B, CBX1, UTP25,
TNFRSF19, CYFIP2, HSD17B7, KRT18, COMMD1, CDCA8, AGGF1, WBP1, MSH2, RFC4, TMED8, TENM3, DIS3L2, RABEP1, UBA7, NPHP3, DHX34, CCDC187, PRKD2, HUS1, TUBE1, NDRG3, SUCLG1, GPSM3, ATP1B2,
GLCCI1, DPM1, NACA2, ABAT, SEC13, EIF1, CLDN3, POLDIP3, PPM1B, RRP15, SPTAN1, HMOX2, ATG3, EFL1, ID1, CSNK2A2, APOE, GPLD1, RASA1, HNRNPL, EXOC3L4, OTX1, HGS, PPP1R9A, TOMM20L,
EHBP1L1, KIFC2, MIPEP, LRRC74B, TXLNA, DDX49, BACE1, MANF, CTSV, AIG1, PHYHIPL, EEF2K, MTF2, GRAMD1A, NMU, SLC8B1, MEF2C, C5, PIM1, ACAA1, LIPT1, RBM33, PLD3, OLFM2, ATRN,
NFKB1, NPC1, ZBED3, TNIK, CABLES2, MRPS2, ERI3, MORF4L2, FTO, COA4, RAB39A, ZNF581, PPARD, PLEKHG4, PIK3R3, FXYD2, HTATSF1, LGR5, RNF213, CCRL2, ZDHHC21, RASSF5, RARRES2, FMNL3, FNBP1,
RTN2, SZRD1, KIF1B, SURF4, SYBU, DNAJC14, HEXD, CSKMT, CEP78, CCDC117, FH, SHROOM2, TRIM69, MCRIP1, MYH10, ZNF660, POGLUT2, SETD3, SETDB2, PIAS3, U2SURP, FLCN, PBK, SLC67A1-AS, PDLIM5,
EHHADH, LEPROTL1, CBX5, SKIC8, OST4, PNPO, NR2C2, LTBP4, SPRED3, HERC4, MCUR1, PRPF3, KATNBL1, NEK9, FAM76A, DNASE1L1, AGO3, STYXL1, NUDCD3, TXNDC5, FCHSD1, ZNF622, C2orf76, ECI1, CRYGC,
CNIH1, CCDC61, SH3BP1, DHRS7, SLFN5, TMEM42, GXYLT1, ZBTB26, BAIAP2L1, PMPCB, LAMB1, MTF1, DIDO1, ERLN, UNC119, HS6ST1, WDR41, ATAD3C, C19orf53, ABRAXAS2, PTPRA, CCDC3, ASNS, TYW1, CKB,
EPC2, RAD21, INO80E, PKD2L2, HRC, ICAM5, SLC39A13, TMEM192, CCT6B, CDC37L1, SLC41A3, DHFR, TMEM168, AXDND1, SMIM30, OGFOD3, SLC35C1, RASIP1, PABPC1, PKIA, RPL38, COL13A1, ADCK5, ABCC6, ARHGAP26,
TMEM9, TATDN2, FASTK, LRRC27, FHOD1, BUB1, TRAPPC10, ANKRD24, SYCE1L, MNMIP1, ECE1, APH1A, PPM1M, TMEM147, CLPTM1L, BYSL, ZNF436, RWDD2B, YIPF5, PTPRG, GTF2E2, GPR153, BPHL, TNFAIP8, NOC3L,
SHF, TTC39B, CIB2, SLC2A6, ZNF585B, VASN, SMC1A, NOS1AP, AP2S1, RALGAPA2, CCDC34, BRD3, DHX32, GPALPP1, CSNK2B, ZNF224, PCBP2, ZNF841, RBM19, TAL1, H2AZ1, COPE, LARGE1, ALDH3B1, EGLN3,
PCID2, KHK, WDR74, CRTC3, MMS19, RPL17, CENPE, PTPRU, ZMYND8, HNRNPR, VTA1, DSTN, TRIM39, RUNX1, SYNE1, SGO1, MYORG, RIF1, SSC5D, HERC1, TRAPPC3, TRIM56, UBQLN2, DCP2, UCHL3,
GCHFR, THAP2, GEMIN7, ZFP90, MYC, UPP2, GEMIN5, SORL1, TMEM182, TSNAX-DISC1, NIPA1, DYNLT2, RBM42, FEM1B, CYB5D1, ZNF770, CYB5R5, SMYD4, IFTAP, PALB2, POLD3, EIF4E2, DPAGT1, SENP1, ARHGEF37,
BACH1, MAPK3, FGFR1, TMEM54, RPS6, PCDHB2, EPHA2, UPF2, PPP2R5A, RRAD, MEF2D, TMEM86A, SOHLH2, ZBTB44, TNKS2, DCLRE1A, EID2, DOK6, TYMS, NOL10, PTPN3, CHDH, ITPK1, POLR3H, WDR70,
NOL8, HMGXB3, FAM78B, RBMXL1, TUBD1, DHX9, NSMF, ZNF691, FBXO30, USP53, NET1, RPS10-NUDT3, RNF34, SNRNP70, CBL, TNPO3, PATL2, NOP53, GNAI3, PIGP, REPS2, SEPTIN9, NMRK1, GJC3, LYAR,
DYNLT2B, CTBS, ADAP2, LEMD1, H2AX, ITGB5, PROS1, FBXO28, KRABD5, CFL1, EPN2, ZNF566, ARHGEF11, ZSWIM4, CIBAR1, ORMDL2, CETN2, S100Z, MTERF2, FARP2, ALDH1B1, ZNF878, UACA, PKNOX1, RBBP8,
RARG, NUDT9, TMEM123, COX19, UBA3, PCNX3, RPS18, ZBTB38, RBM3, RNF214, MTTP, WDR18, MATCAP2, KANSL1, VPS13A, CNN3, RAB4B, BLVRA, CMIP, TONSL, UGT2B4, MEF2B, ZNF395, SNX13, ANKRD46,
USP19, PPME1, PGGHG, MAOA, DOCK6, TMBIM4, CAMLG, GTPBP4, STT3A, CIDEC, GPATCH11, GTPBP10, LRRC8B, POLR3E, UFL1, BABAM1, MAP3K4, PLXDC1, OCEL1, MAMSTR, LRRC36, PRDM15, PPP4C, NAPEPLD, DAP3,
CASP2, PRR3, RGS10, BRK1, GTF2F1, PCNA, FBXO8, HNRNPH1, HSF2, KDM5C, LETMD1, ATAD3A, PLAGL2, CD40, PGF, SMURF1, TIMP3, RPL6, STIMATE-MUSTN1, TADA1, TIGD3, CCAR2, NR3C2, COX7C, WNK1,
PIGS, NR2F6, GATD3B, MAP4, TAGLN2, NSFL1C, C1QTNF6, ZFYVE26, MICOS10, SIRT5, ABL1, ZNF507, FARP1, RIPK2, POLD2, PHF23, SPG7, INTS6, ACTR2, ERCC3, SGCE, ITIH2, FAM181A, MRPL27, SNAPC4,
SIVA1, GPHRB, MAP3K9, SNX14, TIMM44, AXIN1, RECQL4, PITPNA, BTG1, MTM1, OAT, RLIG1, SAR1B, CELF1, ZDHHC12, LRRC23, PPP1R7, TOR1B, RPS9, ZNF274, DTWD2, GCAT, FGFR1OP2, AMOTL2, TMEM115,
SETD5, MORC3, TOMM34, SSUH2, C1orf198, MRPS31, EPHB2, POLN, MTA1, BCAR3, TOMM7, ZNF830, CCDC112, ARMCX3, CLDN12, RBAK, PCMT1, KSR1, HERC3, ZSCAN21, IBTK, TM2D1, DCK, TTC6, LYPLA2,
ANXA6, ZNF282, ZNF554, C10orf143, ZNF525, AP1G1, COMT, H2AC21, RGCC, NSUN2, VPS36, TAS2R14, ANG, PRPSAP1, MANBA, ATF7, FKBP1A, ARG2, ZNF837, ZNF695, MFAP1, DESI2, WDR89, WDR5, SCYL1,
RIOX1, ARHGDIG, CARF, TMEM232, PPP2R5E, DLG2, CAD, RHPN2, KLHL15, MRPL50, ZNF12, NFKBIZ, TMEM263, ZNF724, SLC22A23, ZCWPW1, ELK1, APOA2, ZNF582, MTCH1, ILK, ODAD1, CUTA, TMEM170A, FASN,
PNRC1, PFKFB2, KAT6B, OARD1, NCMAP, GPKOW, GLI1, PRRC2A, ALKBH7, DBN1, MAU2, BBX, REXO4, GPC3, COPG1, DHRS12, TMEM41A, BLMH, ITSN1, PHF21A, BMP8A, MOCOS, SLC2A3, HLA-DMA, GLO1,
RAB8B, PIM3, MIA, TM7SF3, CLASP2, ARHGEF39, TLCD3B, STON2, ISL2, AOC3, DENND4B, EDN2, COX7B, ORC2, EMC7, KIF2C, APCDD1, UBFD1, FAM234A, UPK3BL1, TBCD, PDS5A, RNF113A, C5orf34, BRCA1,
PTPRN2, ZNF836, SERPINF2, ZNF256, PDZD8, POLR2L, PCIF1, TUBB3, S100A2, PAOX, ERICH6, PPP1R21, ZNF232, FAM161B, NAALAD2, DDX27, DPF1, INTS14, CD47, TNRC6B, USH1G, PLEKHA1, RAC1, TMEM52, PPP1R13L,
NCLN, CEP55, ZNF33B, ENHO, NOB1, ALKBH1, PPP1R11, ATPAF1, GANC, POLR2E, DPP4, SMARCD2, PHC2, ARL15, INTS4, PCBP4, RPL18, PRRC2C, ZNF324B, SLC60A2, CATSPERG, RAB18, FCF1, ALDH1L2, NDUFC2-KCTD14,
DLST, MTG1, CUEDC1, FAM171A1, SNX1, PELO, OSBPL3, EPS8, FSTL3, ZNF79, EXTL1, PIGC, ZNF517, PIP5K1A, SF3B1, CARD19, SLC9A5, DGCR6L, ELP3, WIPI1, LRRC8C, EIF4G3, PPP1CB, ARMC7, YIPF7,
TSLIG3A, COMMD3-BMI1, SENP6, G2E3, FBXL19, PYGL, RINT1, TUBB4A, SLK, RGMB, SH2B2, SCAF11, DONSON, CCDC88C, MAGOH, MRPL32, HOMEZ, H2BC26, SLC25A4, IMMP2L, ZNF367, BAZ1B, NIPA2, HNRNPA1, JUN,
CEP19, SART1, TCTN1, P2RX4, EIF2B4, SMG9, ATG5, ZSCAN32, ZMYND12, ABI2, BAG2, CES1, HUWE1, CCDC174, ZNF280C, KBTBD2, KCNB1, ANGPTL4, PLPP3, ST6GAL1, NXN, SHH, PRSS36, SYCE3, PES1,
SLC25A14, TMEM201, ZFR, CDK16, APOC4, CHMP4B, PRR5, GPAT4, XRCC6, MRTO4, LIMD1, TNFRSF1A, VKORC1L1, PLRG1, CUL4A, HARS2, OCIAD1, TLCD3A, ADSS1, IMP3, ATP2C1, STAT3, ZNF576, RNF130, TAF11,
IGFL4, PTTG1IP, WASHC5, BICDL1, GGNBP2, CCDC40, RUFY1, PDE8A, BPNT2, H2AC20, AKIRIN1, SH2D6, ETV3, DHX38, CIP2A, TLCD4-RWDD3, SH3BGR, PDIA6, TREX1, TPRN, KDSR, SLC43A1, TLR4, KCTD9, B4GALT6,
EEFSEC, PTDSS2, PLEKHO1, ZNF813, HELLS, SEM1, ST7L, UTP4, SELENOP, IKBKB, MRPL17, CD59, NDUFB3, SLC2A10, PDAP1, AIFM1, MED27, MIS12, MCAM, KDM3A, TG, ZNF789, HBA1, DPP3, ZP3,
MOGS, C15orf40, UROS, INPP5F, ZFYVE16, SHCBP1, HAUS2, DTYMK, SHQ1, CXXC5, PRPS1, PGC, NHSL1, YDJC, TRIM37, NR6A1, ACKR2, RPS6KA3, RNF43, ZBTB45, STK4, PAFAH2, SPATA1, PRELID3A, PTPN2,
RTL8A, SIPA1L1, ZSWIM9, SGO2, DUSP7, PHB1, JSRP1, GTF2IRD1, SLC2A13, DRAP1, ZNF320, PTCD3, PKP4, BID, INTS10, RPS26, SLC1A5, TMEM185B, BNIP1, TMEM79, GEN1, TMED4, CCDC171, NRBP2, CD151,
ZNF791, SLC4A8, PCGF5, STARD3, CTH, SLC25A19, SMIM19, APBB2, SAMD13, CTSB, RPS6KC1, MCU, KRT19, GLYCTK, NCAPG, ZNF674, PRKCI, MTHFR, MARK4, PDE7A, NDUFS8, CDKN1C, EIF4EBP2, STAT6, MGA,
ZMYM2, ASH1L, FAM117A, MAN2B2, UQCRQ, VIPAS39, CTCF, ATP7A, PIGY, SP5, MYL5, TMLHE, SLC6A6, VPS72, NIBAN2, PHLPP2, PHF1, MAP3K1, SERINC5, BMAL1, CFAP68, EPHX2, TMEM106C, PNMA1, CCNF,
STT3B, DKKL1, NSMCE1, NAGPA, IFT38, PHLDB2, COPS6, NOP56, TSEN34, PLA2G4B, MSH3, MAX, OR51B5, BARHL1, TBC1D22A, ZNF182, NCOA1, DDX52, AGBL3, TMCC1, RAB40C, GTF2IRD2, LHPP, RANBP1, CTHRC1,
TUBGCP5, MAP3K2, DLK1, VPS33A, ZNF829, LYST, ACVRL1, NOL9, ODC1, POLG, MAP7D3, SIAE, PRPF40A, INCA1, PSMG2, GON7, ANXA2R, SCAP, NDUFV2, SFXN5, GPAA1, CAMSAP1, TOMM22, SYDE2, ICE2,
PKIB, PFKFB1, RCOR2, CYFIP1, CDC37, NUCB2, PTPN11, DAGLB, POLR1E, MAP1LC3B, USF1, CCDC124, TEX9, NKIRAS1, FABP1, ZSCAN5A, ZNF784, GPHRA, RPP40, AKIP1, ARHGEF17, NT5C2, BOLA3, NFIC, BZW2,
SNRPB, COX20, CTIF, C9orf43, FOXRED2, GFUS, ZNF394, TMPRSS9, RNF144A, SAMHD1, IFT52, ATP6V1C1, PEMT, SFPQ, KLHL27, F2RL1, IFITM3, PCDH1, ZNF613, PAIP2, MON1B, BCL2L2, MPG, CLPX, FYCO1,
SUPT20H, HINFP, MAP4K4, SLC61A1, SV2A, ZKSCAN3, TNFAIP2, TM7SF2, SPATA24, CDC42BPB, EEF1AKMT4-ECE2, PCF11, F11R, ALOXE3, APTX, INTS12, SKAP2, CHKB, BCAS4, PRR7, CDC16, PITPNM2, FZD6, CD164, PCYOX1L
